GO term: forebrain dorsal/ventral pattern formation
Species: Mus musculus
Database: Gene Ontology annotations
Description: The formation of specific regional progenitor domains along the dorsal-ventral axis in the developing forebrain.
Identifier: GO:0021798
Synonyms: forebrain dorsal-ventral pattern formation; forebrain dorsoventral pattern formation
Parent terms: is a dorsal/ventral pattern formation; part of forebrain regionalization
Aspect: biological process
Evidence codes: IEA electronic annotation; IMP mutant phenotype; ISO sequence orthology; ISS sequence or structural similarity

Genes annotated directly (7):
- Pax6 (paired box 6): acts upstream of or within, IMP (occurs in telencephalon) PMID:11050125; IMP (occurs in telencephalon) PMID:11124115; IMP (occurs in telencephalon) PMID:18701439; IMP (occurs in thalamus) PMID:24528677
- Gli3 (GLI-Kruppel family member GLI3): acts upstream of or within, IMP PMID:10625551
- Six3 (sine oculis-related homeobox 3): involved in, ISS; IEA; ISO
- Nkx2-1 (NK2 homeobox 1): acts upstream of or within, IMP PMID:10393115; IMP PMID:11163262; IMP PMID:11830575
- Ttc21b (tetratricopeptide repeat domain 21B): acts upstream of or within, IMP (occurs in forebrain) PMID:19732765
- Fgf8 (fibroblast growth factor 8): acts upstream of or within, IMP PMID:16613831
- Gsx2 (GS homeobox 2): acts upstream of or within, IMP (occurs in telencephalon) PMID:11060228; IMP (occurs in telencephalon) PMID:11124115; IMP (occurs in telencephalon) PMID:18701439
